# medium-chain fatty acyl-CoA dehydrogenase activity

Organism: Homo sapiens
Source: Gene Ontology annotations
Aspect: molecular function
Evidence codes: EXP inferred from experiment; IBA biological aspect of ancestor; IDA direct assay; IEA electronic annotation

Catalysis of the reaction: a medium-chain 2,3-saturated fatty acyl-CoA + H+ + oxidized [electron-transfer flavoprotein] = a medium-chain trans-(2E)-enoyl-CoA + reduced [electron-transfer flavoprotein]. A medium-chain fatty acid has an aliphatic tail containing 6 to 12 carbons.

Genes annotated directly (3):
- ACAD11 (acyl-CoA dehydrogenase family member 11): enables, IDA PMID:21237683
- ACAD9 (acyl-CoA dehydrogenase family member 9): enables, IDA PMID:16020546; IEA
- ACADM (acyl-CoA dehydrogenase medium chain): enables, IDA PMID:1902818; IDA PMID:19224950; IDA PMID:1970566; EXP PMID:21237683; 4 more

Genes annotated directly: enables, IEA (5):
IVD, ACADVL, ACADSB, ACADL, ACADS

Identifier: GO:0070991
Synonyms: MCAD activity
Parent terms: is a acyl-CoA dehydrogenase activity
